Organism: Homo sapiens
Source: Harmonizome dataset CTD Gene-Chemical Interactions
Set type: chemical
Association: gene-chemical associations by manual literature curation
Measurement: association by literature curation

Genes (80):
- HTR1B (5-hydroxytryptamine receptor 1B)
- CXCL2 (C-X-C motif chemokine ligand 2)
- POMC (proopiomelanocortin)
- CCL3 (C-C motif chemokine ligand 3)
- IL6 (interleukin 6)
- MIF (macrophage migration inhibitory factor)
- IL1A (interleukin 1 alpha)
- IDE (insulin degrading enzyme)
- PRKAA1 (protein kinase AMP-activated catalytic subunit alpha 1)
- PRLR (prolactin receptor)
- IL1B (interleukin 1 beta)
- CX3CL1 (C-X3-C motif chemokine ligand 1)
- PDGFA (platelet derived growth factor subunit A)
- IL2 (interleukin 2)
- TEK (TEK receptor tyrosine kinase)
- PLIN2 (perilipin 2)
- GHR (growth hormone receptor)
- CXCL5 (C-X-C motif chemokine ligand 5)
- BDNF (brain derived neurotrophic factor)
- CILK1 (ciliogenesis associated kinase 1)
- TGFB1 (transforming growth factor beta 1)
- FGL1 (fibrinogen like 1)
- CCL22 (C-C motif chemokine ligand 22)
- TIMP3 (TIMP metallopeptidase inhibitor 3)
- FOS (Fos proto-oncogene, AP-1 transcription factor subunit)
- GFRA2 (GDNF family receptor alpha 2)
- CNTFR (ciliary neurotrophic factor receptor)
- TNF (tumor necrosis factor)
- VEGFA (vascular endothelial growth factor A)
- MMP2 (matrix metallopeptidase 2)
- TGFB3 (transforming growth factor beta 3)
- IL10 (interleukin 10)
- PROK1 (prokineticin 1)
- TIMP2 (TIMP metallopeptidase inhibitor 2)
- TNFRSF19 (TNF receptor superfamily member 19)
- FADD (Fas associated via death domain)
- HTR1D (5-hydroxytryptamine receptor 1D)
- TIMP1 (TIMP metallopeptidase inhibitor 1)
- FAS (Fas cell surface death receptor)
- IFNG (interferon gamma)
- FGFBP1 (fibroblast growth factor binding protein 1)
- MMP13 (matrix metallopeptidase 13)
- CXCL10 (C-X-C motif chemokine ligand 10)
- TLR4 (toll like receptor 4)
- CCR4 (C-C motif chemokine receptor 4)
- IL4 (interleukin 4)
- NOS1 (nitric oxide synthase 1)
- CTNNB1 (catenin beta 1)
- CCL2 (C-C motif chemokine ligand 2)
- CSF2 (colony stimulating factor 2)
- INHBA (inhibin subunit beta A)
- SELE (selectin E)
- MUSK (muscle associated receptor tyrosine kinase)
- CCL20 (C-C motif chemokine ligand 20)
- NGF (nerve growth factor)
- NGFR (nerve growth factor receptor)
- RETN (resistin)
- RETNLB (resistin like beta)
- CD80 (CD80 molecule)
- CNTF (ciliary neurotrophic factor)
- IL3 (interleukin 3)
- GH1 (growth hormone 1)
- IL5 (interleukin 5)
- NRP1 (neuropilin 1)
- IL13 (interleukin 13)
- ERRFI1 (ERBB receptor feedback inhibitor 1)
- HCRT (hypocretin neuropeptide precursor)
- CALCA (calcitonin related polypeptide alpha)
- TNFSF10 (TNF superfamily member 10)
- CXCR4 (C-X-C motif chemokine receptor 4)
- SPP1 (secreted phosphoprotein 1)
- GFRA1 (GDNF family receptor alpha 1)
- MAP2K1 (mitogen-activated protein kinase kinase 1)
- TAL1 (TAL bHLH transcription factor 1, erythroid differentiation factor)
- FSTL1 (follistatin like 1)
- SELL (selectin L)
- LEP (leptin)
- FASLG (Fas ligand)
- TGFB2 (transforming growth factor beta 2)
- VCAM1 (vascular cell adhesion molecule 1)

Gene list: Sumatriptan
A sulfonamide that consists of N,N-dimethyltryptamine bearing an additional (N-methylsulfamoyl)methyl substituent at position 5. Selective agonist for a vascular 5-HT1 receptor subtype (probably a member of the 5-HT1D family). (Chemical Entities of Biological Interest Ontology, CHEBI_10650)
Link: http://ctdbase.org/detail.go?type=chem&acc=D018170
